Organism: Sus scrofa
Source: Gene Ontology annotations
Aspect: cellular component
Evidence codes: IBA biological aspect of ancestor; IEA electronic annotation; ISS sequence or structural similarity

Genes annotated directly (7):
- BRCA1 (BRCA1 DNA repair associated): part of, IBA; IEA
- BABAM2 (BRISC and BRCA1 A complex member 2): part of, IEA; IBA
- BABAM1 (BRISC and BRCA1 A complex member 1): part of, IEA; IBA
- BRCC3 (BRCA1/BRCA2-containing complex subunit 3): part of, IEA
- BARD1 (BRCA1 associated RING domain 1): part of, IEA
- ABRAXAS1 (abraxas 1, BRCA1 A complex subunit): part of, IEA
- UIMC1 (ubiquitin interaction motif containing 1): part of, IEA; IBA; ISS

GO term: BRCA1-A complex
A protein complex that contains the BRCA1-BARD1 heterodimer, RAP80/UIMC1, BRCC3/BRCC36, BRE/BRCC45, FAM175A/CCDC98/Abraxas and MERIT40/NBA1, and specifically recognizes and binds K63-linked polyubiquitin chains present on histone H2A and H2AX at DNA damage sites.
Identifier: GO:0070531
Parent terms: is a nuclear protein-containing complex
